# positive regulation of acetylcholine secretion, neurotransmission (GO:0014057)

Organism: Mus musculus
Source: miEAA, GO Annotations indirect mature

microRNAs (24):
mmu-miR-495-3p, mmu-miR-466i-5p, mmu-miR-466n-5p, mmu-miR-466a-3p, mmu-miR-669m-3p, mmu-miR-466m-5p, mmu-miR-669f-3p, mmu-miR-466n-3p, mmu-miR-466k, mmu-miR-297b-3p, mmu-miR-466j, mmu-miR-466d-3p, mmu-miR-466e-5p, mmu-miR-466e-3p, mmu-miR-466a-5p, mmu-miR-669m-5p, mmu-miR-466p-5p, mmu-miR-467g, mmu-miR-466q, mmu-miR-1192, mmu-miR-466h-5p, mmu-miR-466l-5p, mmu-miR-1187, mmu-miR-466d-5p
